# triglyceride storage

Organism: Caenorhabditis elegans
Source: Gene Ontology annotations
Aspect: biological process
Evidence codes: IMP mutant phenotype

The process of binding or confining any triester of glycerol such that it is separated from other components of a biological system.

Genes annotated directly (1):
- mdt-15 (Mediator of RNA polymerase II transcription subunit 15): involved in, IMP PMID:16799563

Identifier: GO:0030730
Synonyms: retention of triacylglycerol; retention of triglyceride; sequestering of triacylglycerol; sequestering of triglyceride; sequestration of triacylglycerol; sequestration of triglyceride
Parent terms: is a lipid storage
